metergoline
Homo sapiens, Probes & Drugs

Targets (60):
- ACHE (acetylcholinesterase (Yt blood group)): biochemical pActivity 5.96; cellular pActivity 5.87
- ADRA1A (adrenoceptor alpha 1A): biochemical pActivity 7.22; cellular pActivity 7.28
- ADRA1B (adrenoceptor alpha 1B): biochemical pActivity 6.71
- ADRA1D (adrenoceptor alpha 1D): cellular pActivity 7.02
- ADRA2A (adrenoceptor alpha 2A): biochemical pActivity 7.06; cellular pActivity 7.45
- ADRA2B (adrenoceptor alpha 2B): cellular pActivity 7.96
- ADRA2C (adrenoceptor alpha 2C): cellular pActivity 7.14
- ALDH1A1 (aldehyde dehydrogenase 1 family member A1): biochemical pActivity 4.45
- BLM (BLM RecQ like helicase): biochemical pActivity 4.45
- CHRM1 (cholinergic receptor muscarinic 1): biochemical pActivity 4.75; cellular pActivity 5.0
- CHRM2 (cholinergic receptor muscarinic 2): biochemical pActivity 4.99
- CYP2D6 (cytochrome P450 family 2 subfamily D member 6 (gene/pseudogene)): cellular pActivity 6.7
- CYP3A4 (cytochrome P450 family 3 subfamily A member 4): biochemical pActivity 4.9
- DRD1 (dopamine receptor D1): biochemical pActivity 7.91; cellular pActivity 7.28
- DRD2 (dopamine receptor D2): cellular pActivity 7.44
- DRD3 (dopamine receptor D3): biochemical pActivity 7.95; cellular pActivity 8.34
- FBXO3 (F-box protein 3): biochemical pActivity 5.1
- FFP: biochemical pActivity 4.4
- GAA (alpha glucosidase): biochemical pActivity 4.25
- GMNN (geminin DNA replication inhibitor): biochemical pActivity 4.8
- GNAI1 (G protein subunit alpha i1): biochemical pActivity 4.6
- HRH1 (histamine receptor H1): cellular pActivity 5.85
- HRH2 (histamine receptor H2): cellular pActivity 6.02
- HRH3 (histamine receptor H3): biochemical pActivity 5.21
- HTR1A (5-hydroxytryptamine receptor 1A): biochemical pActivity 7.89; cellular pActivity 8.39
- HTR1B (5-hydroxytryptamine receptor 1B): antagonist; biochemical pActivity 7.2
- HTR1D (5-hydroxytryptamine receptor 1D): antagonist; biochemical pActivity 8.9
- HTR1E (5-hydroxytryptamine receptor 1E): antagonist; biochemical pActivity 5.85
- HTR1F (5-hydroxytryptamine receptor 1F): antagonist; biochemical pActivity 6.5
- HTR2A (5-hydroxytryptamine receptor 2A): biochemical pActivity 9.26
- HTR2B (5-hydroxytryptamine receptor 2B): antagonist; biochemical pActivity 8.8; cellular pActivity 9.46
- HTR2C (5-hydroxytryptamine receptor 2C): biochemical pActivity 9.26
- HTR4 (5-hydroxytryptamine receptor 4): biochemical pActivity 6.18
- HTR5A (5-hydroxytryptamine receptor 5A): antagonist; biochemical pActivity 6.2
- HTR6 (5-hydroxytryptamine receptor 6): antagonist; biochemical pActivity 6.9; cellular pActivity 7.72
- HTR7 (5-hydroxytryptamine receptor 7): antagonist; biochemical pActivity 8.55; cellular pActivity 8.2
- KCNH2 (potassium voltage-gated channel subfamily H member 2): biochemical pActivity 6.44
- KDM4E (lysine demethylase 4E): biochemical pActivity 4.53
- KMT2A (lysine methyltransferase 2A): biochemical pActivity 4.65
- LMNA (lamin A/C): biochemical pActivity 5.1
- MAPK1 (mitogen-activated protein kinase 1): biochemical pActivity 4.9
- MAPT (microtubule associated protein tau): biochemical pActivity 4.82
- MEN1 (menin 1): biochemical pActivity 4.65
- MTOR (mechanistic target of rapamycin kinase): cellular pActivity 4.61
- NFO: biochemical pActivity 4.65
- OPRM1 (opioid receptor mu 1): biochemical pActivity 6.08
- PHKA2 (phosphorylase kinase regulatory subunit alpha 2): biochemical pActivity 4.9
- PMP22 (peripheral myelin protein 22): biochemical pActivity 4.52
- PTGS1 (prostaglandin-endoperoxide synthase 1): biochemical pActivity 4.61
- RGS12 (regulator of G protein signaling 12): biochemical pActivity 4.6
- RORC (RAR related orphan receptor C): biochemical pActivity 4.72
- SCN2A (sodium voltage-gated channel alpha subunit 2): inhibitor
- SLC6A2 (solute carrier family 6 member 2): biochemical pActivity 6.29; cellular pActivity 6.44
- SLC6A3 (solute carrier family 6 member 3): biochemical pActivity 7.49; cellular pActivity 7.25
- SLC6A4 (solute carrier family 6 member 4): biochemical pActivity 5.78; cellular pActivity 6.36
- TACR2 (tachykinin receptor 2): cellular pActivity 5.63
- TBXA2R (thromboxane A2 receptor): cellular pActivity 4.78
- THPO (thrombopoietin): biochemical pActivity 5.0
- TP53 (tumor protein p53): biochemical pActivity 4.9
- USP2 (ubiquitin specific peptidase 2): biochemical pActivity 5.0
